Organism: Homo sapiens
Source: KEA3, STRING.bind library
Content: physical partners from STRING

Interacting proteins (30):
DCAF10, DCAF13, DDB1, DDB2, DET1, EIF2AK1, EIF2AK2, EIF2AK4, EIF3I, FOXK1, FOXK2, HARS1, HARS2, HSPA5, LNX1, MYD88, PDZRN3, PDZRN4, PLRG1, RNF151, RNF41, TGFBR1, TRAF1, TRAF2, TRAF3,
TRAF4, TRAF5, TRAF6, TRAF7, WDR76

Kinase: EIF2AK3 (eukaryotic translation initiation factor 2 alpha kinase 3)
